# branching involved in lymph vessel morphogenesis

Organism: Danio rerio
Source: ZFIN single-gene phenotypes, by affected structure or process
Aspect: biological process

The process of the coordinated growth and sprouting of lymph vessels giving rise to the organized lymphatic system.

Genes whose perturbation gives this phenotype (2):
- dcc (DCC netrin 1 receptor): (process quality) y1Tg/+ + MO1-dcc ZDB-PUB-110811-31
- dll4 (delta like canonical Notch ligand 4): (disrupted) y1Tg + MO3-dll4 + MO4-dll4 ZDB-PUB-101213-1

Identifier: GO:0060854
Parent terms: is a branching morphogenesis of an epithelial tube; part of lymphangiogenesis
